Organism: Mus musculus
Source: miEAA, miRTarBase mature

microRNAs (11):
mmu-miR-494-3p, mmu-miR-5098, mmu-miR-151-3p, mmu-miR-7013-3p, mmu-miR-669c-3p, mmu-miR-467f, mmu-miR-129-5p, mmu-miR-743a-3p, mmu-miR-743b-3p, mmu-miR-466f-3p, mmu-miR-466q

microRNA set: Lrrc4c
